ER-dependent peroxisome organization
Nakaseomyces glabratus CBS 138, Gene Ontology annotations

A process of peroxisome organization in which assembly or arrangement of constituent parts takes place in the endoplasmic reticulum.

Identifier: GO:0032581
Synonyms: endoplasmic reticulum-dependent peroxisome organization; ER-dependent peroxisome organisation
Parent terms: is a peroxisome organization
Aspect: biological process
Evidence codes: ISO sequence orthology

Genes annotated directly (1):
- PEX19 (Pex19p): acts upstream of or within, ISO PMID:16978390
